Organism: Rattus norvegicus
Source: Alliance of Genome Resources disease annotations
Evidence codes: IEA electronic annotation

Associated genes (2):
- Cat (catalase): marker via orthology, IEA based on CAT (Hsa)
- Tlr2 (toll-like receptor 2): implicated via orthology, IEA based on TLR2 (Hsa)

Disease: seborrheic dermatitis
A dermatitis that is an inflammatory skin condition resulting in flaky, white to yellowish scales on oily areas such as the scalp or inside the ear, which is caused due to a combination of an over production of skin oil and irritation from a yeast Malassezia furfur. The symptoms include itching, skin lesions and scales, redness, plaques and hair loss.
Identifier: DOID:8741
Synonyms: Dermatitis Seborrheica; Seborrhea; Seborrheic Dermatitides; Seborrhoeic dermatitis; Seborrhoeic eczema; skin seborrheic
Parent terms: is a dermatitis; is a Eczematous Skin Diseases; is a Papulosquamous Skin Diseases; is a sebaceous gland disease
